Organism: Homo sapiens
Source: Harmonizome dataset GO Biological Process Annotations 2023
Set type: biological process
Association: gene-biological process associations from curated gene annotations
Measurement: association by literature curation

Genes (13):
- PTEN (phosphatase and tensin homolog)
- SOX2 (SRY-box transcription factor 2)
- MACROH2A1 (macroH2A.1 histone)
- RGCC (regulator of cell cycle)
- APBB1 (amyloid beta precursor protein binding family B member 1)
- APBB2 (amyloid beta precursor protein binding family B member 2)
- ATF5 (activating transcription factor 5)
- SUSD2 (sushi domain containing 2)
- GPR15LG (G protein-coupled receptor 15 ligand)
- ZFP36L1 (ZFP36 like 1 zinc finger CCCH-type)
- ZFP36L2 (ZFP36 like 2 zinc finger CCCH-type)
- METTL13 (methyltransferase 13, eEF1A N-terminus and K55)
- APC (APC regulator of Wnt signaling pathway)

Gene set: negative regulation of cell cycle phase transition
Any process that stops, prevents or reduces the frequency, rate or extent of cell cycle phase transition. (Gene Ontology, GO_1901988)
Link: http://amigo.geneontology.org/amigo/term/GO_1901988
